Organism: Homo sapiens
Source: Enrichr library Azimuth 2023
Set type: marker genes of a cell type
Resource: https://azimuth.hubmapconsortium.org/

Genes (9):
LYZ, SPINK1, PIK3C2G, ELF3, MUC6, AGR2, PPARG, RAB11FIP1, GPRC5A

Gene set: Fetal Development-L2-Stomach-Goblet Cells
